GO term: negative regulation of TOR signaling
Species: Candida dubliniensis CD36
Database: Gene Ontology annotations
Description: Any process that stops, prevents, or reduces the frequency, rate or extent of TOR signaling.
Identifier: GO:0032007
Synonyms: down regulation of TOR signaling pathway; down-regulation of TOR signaling pathway; downregulation of TOR signaling pathway; negative regulation of target of rapamycin signaling pathway; negative regulation of target of rapamycin signalling pathway; negative regulation of TOR signaling pathway
Parent terms: is a regulation of TOR signaling; is a negative regulation of intracellular signal transduction
Regulates: negatively regulates TOR signaling
Child terms with annotated genes: negative regulation of TORC2 signaling (1); negative regulation of TORC1 signaling (7)
Aspect: biological process
Evidence codes: IEA electronic annotation

Genes annotated directly (1):
- CD36_34270 (uncharacterized protein): acts upstream of or within, IEA

Further genes annotated to more specific terms (8):
CD36_04530, CD36_08050, CD36_26130, CD36_71910, GCN2, GCN3, SNF1, TSC2
